# Mtf2 (metal response element binding transcription factor 2)

Organism: Mus musculus
Source: ChIP-Atlas target genes
Method: ChIP-seq peaks within 1 kb of the transcription start site, averaged over public experiments; at most 1,000 genes are listed

Genes ranked by mean peak score (1000):
H2-T7, Ikzf3, H2-Q9, H2-Q7, Plxnd1, 2810459M11Rik, Bmi1, Foxe3, Map3k21, Nr5a1, Fbll1, D430041D05Rik, Nkx2-4, Doc2b, Rasd2, Syt6, Trim2, Ca7, Ptf1a, Trp73, Rbfox3, Tbx21, Gm13889, Tbc1d30, Sowaha,
Fstl4, Gata5, Nptxr, Pparg, Sox18, Grm6, Trank1, Crybg1, Tafa2, Smim32, Slc6a20a, Bhlhe23, Gsg1l, Neurod2, Kcnk9, Nwd2, Npr1, Pitpnm3, Cdk5r2, Emilin3, Tlcd4, Plxna4, Gsx2, Disc1, Bean1,
Foxd2, Syt2, Htra1, Spon1, Rtn4rl1, Drd5, Spag6, Meioc, Cacna1c, Mafa, Foxl1, Shisa6, Dgki, C1ql2, Kcng1, Ret, Obscn, Fgfr3, Grb10, Tal1, Wnt7a, Cd83, Prok2, Ptger3, Jakmip3,
Rprml, St8sia6, Caln1, Ptpru, Prr35, Scn4b, Cxcl12, Nptx1, Begain, Cdc20b, Adamtsl3, Eya2, Kl, Ihh, Abhd15, Avpr1a, Prss12, Wnt9b, Bnc1, Barx2, Snap91, Nbl1, Hoxb6, Efcc1, Shisa9,
Lox, Irf5, Nell1, Mroh5, Kcna2, Nos2, Lhx2, Sdk2, Klf14, Snph, Slco3a1, Crhr1, Lrrc75b, Coch, Gnal, Wnt4, Kcnk15, Dlk1, Rasgrf1, Mfsd2a, Astn2, Wnt5b, Sez6, Fam43b, Hoxa13,
Rasl10a, Egr4, Slc35f3, Chrna4, C2cd4d, Sytl2, Rasgef1a, Bmp3, Zar1, Rflnb, Shisal1, Maf, Fam163a, Slc26a4, Bmp6, Hoxd13, Cdh22, Zbtb16, Kbtbd13, Bhlha9, Chrm3, Adamts2, Esrrg, Rgs7bp, Kcng2,
Gpr88, Nfix, Esrrb, Ntn4, Dnaja4, Gbx1, Nsg1, Col19a1, Tmem178, Nfia, Gja3, Dpysl4, Fibcd1, Grm4, Hs3st6, Hs3st2, Adcyap1r1, Gsc2, Lypd6b, Slc30a3, Foxe1, Pkp1, Kcnk12, Alkal2, Alx4,
Hs3st3a1, Adra1d, Slc1a2, Sfrp5, Bmp1, Oxtr, Tbr1, Cacna1i, Syt12, Lrrc38, Kcnk13, Slc24a4, Kirrel3, Sel1l3, Rhbdl3, Tmod1, Enpp1, H2-Q10, Rrs1, Dusp26, Ngef, Tfap2e, Foxi3, Tox2, Tpbgl,
Foxc2, Kcna6, Ripply2, Tmem271rt, Col26a1, Ptch1, Ajap1, Cebpa, Wnk2, Rbm46, Flt3, H2-Q1, Hoxd1, Syn2, Foxd1, Fbn2, Colgalt2, Neto1, Lrrfip1, Aldh1a2, Hs6st3, Emilin2, Gpr25, Tmem163, Svep1,
Ptprt, Stk32c, H2-T11-ps, Cabp7, Nrg3, Atoh8, H2-K1, Ankrd34b, Pcdhac2, Lrrc10b, Megf11, Slc22a3, Fgf8, Wnt2b, Hspa2, Cpne7, Cygb, Ascl1, Adrb1, Scube1, Hoxd3, Zfp804a, Nrxn1, Sgcz, Alx3,
Dmrta1, Rassf5, Hdgfl3, Atp2b2, Cgas, Hr, H2-L, H2-D1, Slc8a3, Pappa, 1110032F04Rik, Wnt3a, Rarres1, Rap1gap2, Trhde, Plppr5, Pth1r, Tmem150c, Npy, Dscaml1, Hrh1, Emx1, Prkg2, Sez6l, Maml3,
Lhfp, H2-T13, Lingo1, Kcnj4, Gpr176, Pde8a, Nfatc1, Gm266, Dchs1, Chst1, Tdrd6, Slc47a2, Aqp5, Rtn4r, Kbtbd11, Vstm4, Kcnk6, Cnih3, Slc6a4, Ankrd63, Cacng2, Ffar4, Pak6, Pdzrn4, Csmd1,
Sspn, Tmem114, Fbn1, Ube2ql1, Erfl, Amer2, Ghsr, Mdga2, Col12a1, Grin2c, Flnc, Slc6a11, Tcf24, Prdm13, Tmem74b, C1ql1, Tafa5, Cdkn1c, Klhdc8a, Tmem229a, Ptpro, Kcnd3, Ntrk1, Oprd1, Kdr,
Adamts5, H2-Q8, H2-Q6, Or2i1, Gjd2, Adcy8, Cacna1g, Dlx5, Fli1, Pkdcc, Pcsk5, Apba2, Lhx6, Ppp1r1b, Cbfa2t3, Wnt11, Homer2, Dipk1c, Slc9a2, Rspo1, Dtna, Ildr2, Bhlhe22, Zfp469, Slc25a21,
Lmo1, Nell2, Rasgrf2, Elfn2, Ptx3, Rgs10, Plk5, Sidt1, Hoxd9, Cyp1b1, Ttbk1, Tmem200b, Csf1, Gsc, Atp8b1, Ppm1e, Vstm2b, Dlgap2, Slc44a5, Hoxa4, Pou3f1, Fignl2, Myrip, Kcng3, Ovol1,
Runx3, Shox2, Gabra5, Tnfsf11, Foxd4, Ca10, Vopp1, Pthlh, Slc6a17, Fzd2, Fgf2, Slc60a1, Slc6a2, Htra4, Lmo2, Gjb2, Ltk, Ak5, Fgf16, B3gat1, Vav3, Gm10710, Gfra4, Grem1, Fgf12,
Sstr4, H2-Q2, Lrrc73, Sypl2, Tacstd2, Igfbpl1, Lrrc7, Ltbp2, Ror1, Npas2, Pxdc1, Gipc3, Samd14, Insm2, Lpar3, Fmnl1, Hmx3, Eef1a2, Ecel1, Tmem121b, Dlc1, Mmp28, Gcgr, Tlx2, Efhd1,
Msx2, Zfhx4, Slit1, Kcnc4, Grin3a, Dlx3, Slc35d3, Rassf10, Adamts18, Hes5, Dok6, Ankrd33b, Tnxb, Shroom1, Hand2, Nkd1, Prrx2, Nos1ap, Slc4a4, Ntng1, Slc22a21, She, Trim67, Rgs9bp, Rbm20,
Sox10, Dchs2, Sstr1, Sgk3, Col27a1, Dtx4, Osbp2, Galnt14, Cpne2, Sim1, Creb5, Lrrk1, Crhr2, Dock10, Stk39, Sox7, Wnt6, Kcnc2, Shisa3, Hcn4, Kcnk2, Aatk, Irx4, Ctxnd1, Htra3,
Foxb1, Gdf6, Kcnk3, Col15a1, Galnt3, Ndnf, Samd5, Anks1b, Fgf3, Kcna3, Slc41a2, Mypop, Gpr50, Man1c1, Emx2, Igsf21, Insyn1, Tmem132e, Rnf150, Adap2, Specc1, Cdh8, Trim47, Pax6, 6430548M08Rik,
En1, Mcidas, Trabd2b, Tmem132d, Chrdl2, Reln, Galnt17, Irf2, Trpc3, Shisa8, Pax2, Asmt, Dock8, Adra1b, Zbtb42, Fhdc1, Cdx2, Tmem158, Mlxipl, Adra2b, Sim2, Slc7a2, Smoc2, Mgll, P4ha2,
Garem2, 3110082J24Rik, Nrg2, Cxcl14, Nefh, Gad2, Ap1b1, Epha8, Eif4e3, Prdm6, Ppp3cc, Osmr, Slc22a15, Adamts8, Npr3, Nog, Fgf13, Plcl1, Pdzrn3, Htr7, Fras1, Oasl1, Onecut3, Cdc50b, Rspo2,
Ppm1l, Sp8, Dmrt2, Susd3, Gnas, Tll1, Nhsl2, Frzb, Dbndd2, Pde3b, Lhfpl3, Scn5a, Scara3, Kcnf1, Fgf20, Grin2b, Prex2, Penk, Crmp1, Znrf4, Peg12, Prr18, Ebf4, Gpr156, Pdlim2,
Opcml, Ntrk2, Elfn1, Lrrc26, Sgpp2, Vash2, Plxnc1, Paqr9, Hoxc8, En2, Nt5e, Ccdc194, Grin2a, Pde3a, Wipf3, Sobp, Neurl1b, Dmrt1, Nkx2-9, Grid1, Eml6, Insm1, Pear1, Ankrd13b, Gxylt2,
Lfng, Sema5b, Cacnb2, Sphk1, Rnf228, Acvr1c, Kctd8, Cxcr4, Slc16a12, Ier5, Tpm1, Glis3, H60b, Foxp1, Tril, Ascl5, Sh3rf3, St8sia5, Celf4, Runx2, Adora2a, Kif26b, Kcnk4, Sptbn2, Pag1,
Serinc2, Kctd12, Ptprm, Arid3c, Htr6, Fam174b, Ache, Osbpl6, Ptpn5, Gm3500, Coro2a, Mixl1, Kcna1, Cdh4, Gabbr2, Abtb3, Aebp1, Tgfbr3, Tub, Ppp1r9b, Ace, Foxf2, Fezf1, Fat3, Dpf3,
Plbd1, Wnt9a, Twist2, Ank1, Chst2, Lingo2, Tlx1, Msx3, Abtb2, Sema7a, Adam12, Tmem200a, Sox6, Vwa2, Nkx3-1, Twist1, Clstn2, Atp6v1c2, Fgf5, Cyp26a1, Dusp8, Arg2, Syndig1, Smim43, Tmem215,
Smad6, Cck, Kcnip1, Gucy2e, Otop1, Mrc2, Chsy3, Ddx43, Sgpp1, Adamts17, Podn, Kcnj8, Barhl1, Slc5a8, Grm7, Adora1, Fndc5, Mapk12, Pacsin1, Pdgfra, Metrnl, Zfp385b, Gda, Cited4, Frrs1l,
Tiam2, Cdkn2c, Slc34a2, Cldn23, Erbb4, Mapt, Ucn, Hoxa10, Fut4, Zfpm2, Thsd7a, Prr16, Mdga1, Tmcc3, Parp12, Papss2, Piezo2, Ppp1r14c, Dab1, Cdh11, Serpine2, Spock1, Mpped1, Ryr3, Sema6d,
Tbx18, Clic6, Nkx1-1, Entrep2, Srd5a2, Fam20a, Phf24, Kcnq5, Zmynd15, Adgrg6, Six2, Hoxd11, Bcan, Dach1, Grm8, Fam78a, Ntm, Inhbb, Pakap, Evx2, Kcnq4, Nefl, Gpr150, Mal, Gdf10,
Fhl2, Kcnab3, Cacna1e, Dusp2, Ralyl, Slc24a3, Zeb2, Heg1, Rasef, Flt4, Neurog1, Vgll2, Sox9, Cbln2, Adgrb2, Cpd, Tspan9, Klhl40, Bmp8b, Vsx1, Syt10, Sertad4, Ndrg4, Wt1, Fam171b,
Adgra2, Cldn5, Cdh13, 4933428G20Rik, Pgcka1, Kif1a, Wscd1, Npbwr1, Nrp1, Rnf217, Runx1t1, Inafm2, Stk33, Vax1, Cacng4, Lrp1b, Ephb1, Hoxa11, Trio, Itga7, Agap2, Irx1, Slc18a3, Susd5, Pstpip2,
Nat8l, Cacna2d2, Ripor2, Kcna7, Mnx1, Egr2, Ikzf1, Olig1, Cys1, Parp8, Jph1, Kcnq2, Ly6h, Popdc3, Lmx1a, Hoxd8, Rims1, Nkd2, Kcnc1, Pou4f2, Ctif, Stac, Fzd3, Bmp2, Foxq1,
Rgl1, Foxb2, Rgmb, Barx1, Fgf18, Cd14, Clcf1, Arhgap31, Cacnb4, Ccdc69, Gpc5, Hsf4, Slc10a4, Tent5c, St6gal2, Epha5, Cnr1, Acan, Stac2, Olfm1, Zic1, Pom121l2, Barhl2, Nipal2, Sntb1,
Cacna1h, Gp1bb, Grid2, Gng4, Antxr2, Asic2, Lats2, Slc7a10, Pax1, Nr2f1, Gpr45, Glrb, Shtn1, Rab31, P3h2, Adcy7, Aldh1a3, Adamts3, Plpp4, Whrn, Gfra2, Galr1, Zfp800, Adam11, Gab2,
Gldn, Hs3st4, Csmd2, Rhobtb1, Dclk3, A930033H14Rik, Sncaip, Arhgef26, Efna5, Gad1, Olig3, Rax, Adra2a, Ephx4, Nfatc2, Rab20, Foxi2, Nxph1, Asic1, Podxl2, Mfsd6, Hopx, Frat1, Ltbp3, Slc5a5,
Glis1, Gabra1, Ky, Cracdl, Atp10a, C1qtnf4, Flt1, Slc22a4, Celsr2, Man1a, Ano10, Nhs, Bicc1, Traf5, BC034090, Hmcn2, Hspa1b, Fam20c, Myo5b, Kcnd2, Slc25a48, Nlgn1, Coro6, Clmp, D930020B18Rik,
Adcy1, Rbp4, Cacna1d, Snx22, Gsx1, Igf2, Tmem178b, Irx3, Trpv4, Ppp2r2c, Limch1, Chrna3, Smad9, Dlgap1, Ripk4, Jhy, Cdk14, Spns2, Ascl2, Igfbp4, Marveld3, Atp2b3, Gfra3, Dll1, Slc9a3,
Hhipl1, Tcfl5, Phf19, Abca5, Tmem132b, Rgs6, Frmd4a, Rai1, Casz1, Ago4, Spata18, Chst11, Gpr26, Cachd1, Mtcl2, Acot5, Uggt2, Pde10a, Pax7, Synm, Npas3, Msrb3, Kcnq1, Slc2a13, Rbm24,
N4bp2l1, Kcnb2, B3galt5, Cadps2, Klhl29, Egfr, Wnt3, Lin7a, Sowahb, Fam184a, Dpp6, Pld5, Dtx1, C1ql3, Unc5c, Nalf1, Htr1f, Hes2, Fndc4, Adcy5, Crabp1, Fem1al, Galnt6, Cacna2d3, Scube2
